# carbohydrate derivative transport

Organism: Sus scrofa
Source: Gene Ontology annotations
Aspect: biological process
Evidence codes: IEA electronic annotation

The directed movement of a carbohydrate derivative into, out of or within a cell, or between cells, by means of some agent such as a transporter or pore.

Genes annotated directly (3):
- SLC25A17 (solute carrier family 25 member 17): involved in, IEA
- SLC35E3 (solute carrier family 35 member E3): involved in, IEA
- UNC93A (unc-93 homolog A): involved in, IEA

Further genes annotated to more specific terms (69):
- SLC35B1 (solute carrier family 35 member B1)
- VLDLR (very low density lipoprotein receptor)
- SLC25A24 (solute carrier family 25 member 24)
- SLC29A2 (solute carrier family 29 member 2)
- LRRC8A (leucine rich repeat containing 8 VRAC subunit A)
- SHOC2 (SHOC2 leucine rich repeat scaffold protein)
- SLC25A31 (solute carrier family 25 member 31)
- SLC28A3 (solute carrier family 28 member 3)
- ARF1 (ADP ribosylation factor 1)
- SCARB1 (scavenger receptor class B member 1)
- ABCC6 (ATP binding cassette subfamily C member 6)
- SLC35C1 (solute carrier family 35 member C1)
- CALHM6 (calcium homeostasis modulator family member 6)
- SLC37A1 (solute carrier family 37 member 1)
- LRRC8E (leucine rich repeat containing 8 VRAC subunit E)
- SLC35B2 (solute carrier family 35 member B2)
- RALBP1 (ralA binding protein 1)
- ABCC3 (ATP binding cassette subfamily C member 3)
- SLC15A4 (solute carrier family 15 member 4)
- SLC35G6 (solute carrier family 35 member G6)
- SLC35D4 (solute carrier family 35 member D4)
- SLC29A1 (solute carrier family 29 member 1)
- GLTP (glycolipid transfer protein)
- RFT1 (RFT1 homolog)
- PANX1 (pannexin 1)
- SLC25A42 (solute carrier family 25 member 42)
- ABCC5 (ATP binding cassette subfamily C member 5)
- SLC28A2 (solute carrier family 28 member 2)
- ABCG1 (ATP binding cassette subfamily G member 1)
- SLC37A4 (solute carrier family 37 member 4)
- LRRC8B (leucine rich repeat containing 8 VRAC subunit B)
- CALHM3 (calcium homeostasis modulator 3)
- ANKH (ANKH inorganic pyrophosphate transport regulator)
- SLC35B4 (solute carrier family 35 member B4)
- SLC25A6 (solute carrier family 25 member 6)
- SLC37A2 (solute carrier family 37 member 2)
- LBP (lipopolysaccharide binding protein)
- SLC35D2 (solute carrier family 35 member D2)
- SLC35A2 (solute carrier family 35 member A2)
- PSAP (prosaposin)
- SLC35A5 (solute carrier family 35 member A5)
- SLC5A1 (solute carrier family 5 member 1)
- SLC25A5 (solute carrier family 25 member 5)
- SLC25A23 (solute carrier family 25 member 23)
- CALHM4 (calcium homeostasis modulator family member 4)
- SLC25A26 (solute carrier family 25 member 26)
- LRRC8C (leucine rich repeat containing 8 VRAC subunit C)
- TRPV4 (transient receptor potential cation channel subfamily V member 4)
- SLC29A3 (solute carrier family 29 member 3)
- SLC15A3 (solute carrier family 15 member 3)
- SLC28A1 (solute carrier family 28 member 1)
- CALHM5 (calcium homeostasis modulator family member 5)
- SLC35A1 (solute carrier family 35 member A1)
- SLC35A4 (solute carrier family 35 member A4)
- CLN3 (CLN3 lysosomal/endosomal transmembrane protein, battenin)
- PLEKHA8 (pleckstrin homology domain containing A8)
- SLC35D3 (solute carrier family 35 member D3)
- SPNS1 (SPNS lysolipid transporter 1, lysophospholipid)
- SLC25A4 (solute carrier family 25 member 4)
- SLC50A1 (solute carrier family 50 member 1)
- SLC35D1 (solute carrier family 35 member D1)
- SLC35A3 (solute carrier family 35 member A3)
- SLC29A4 (solute carrier family 29 member 4)
- SLC17A9 (solute carrier family 17 member 9)
- SLC25A41 (solute carrier family 25 member 41)
- CALHM2 (calcium homeostasis modulator family member 2)
- Q15B89
- MFSD2A (MFSD2 lysolipid transporter A, lysophospholipid)
- CALHM1 (calcium homeostasis modulator 1)

Identifier: GO:1901264
Parent terms: is a transport
Child terms with annotated genes: hexose phosphate transport (3); nucleotide-sugar transmembrane transport (14); peptidoglycan transport (2); nucleoside transport (8); purine ribonucleotide transport (28); lipopolysaccharide transport (2); glycoprotein transport (2); glycolipid transport (6); lysophospholipid transport (2); glycoside transport (4)
